Organism: Danio rerio
Source: Alliance of Genome Resources disease annotations
Evidence codes: IEA electronic annotation

Associated genes (3):
- ghra (growth hormone receptor a): implicated via orthology, IEA based on GHR (Hsa), Ghr (Mmu) | marker via orthology, IEA based on GHR (Hsa)
- ghrb (growth hormone receptor b): implicated via orthology, IEA based on GHR (Hsa), Ghr (Mmu) | marker via orthology, IEA based on GHR (Hsa)
- igf1 (insulin like growth factor 1): marker via orthology, IEA based on IGF1 (Hsa)

Disease: Laron syndrome
A syndrome characterized by marked short stature with normal or high serum growth hormone and low serum insulin-like growth factor-1 levels that has material basis in homozygous or compound heterozygous mutation in GHR on chromosome 5p13-p12.
Identifier: DOID:9521
Synonyms: GROWTH HORMONE INSENSITIVITY SYNDROME; growth hormone receptor defect; Growth Hormone Receptor Deficiency; Laron Dwarfism; Laron Type Dwarfism I; Laron-type isolated somatotropin defect
Parent terms: is a autosomal recessive disease; is a syndrome; is a Dwarfism
